Compound: PD002878
Species: Homo sapiens
Database: Probes & Drugs

Targets (15):
- KDM4E (lysine demethylase 4E): biochemical pActivity 4.85
- HPGD (15-hydroxyprostaglandin dehydrogenase): biochemical pActivity 4.6
- FBXO3 (F-box protein 3): biochemical pActivity 5.45
- BLM (BLM RecQ like helicase): biochemical pActivity 4.85
- PTPN11 (protein tyrosine phosphatase non-receptor type 11): biochemical pActivity 5.1
- POLB (DNA polymerase beta): biochemical pActivity 6.3
- AMPC: biochemical pActivity 4.25
- THRB (thyroid hormone receptor beta): biochemical pActivity 4.55
- TGR: biochemical pActivity 5.1
- TDP1 (tyrosyl-DNA phosphodiesterase 1): biochemical pActivity 6.15
- PKM (pyruvate kinase M1/2): biochemical pActivity 5.4
- ALDH1A1 (aldehyde dehydrogenase 1 family member A1): biochemical pActivity 4.45
- FFP: biochemical pActivity 4.3
- RECQL (RecQ like helicase): biochemical pActivity 5.5
- MAPT (microtubule associated protein tau): biochemical pActivity 4.85
